RPL10 (Saccharomyces cerevisiae): relations recorded in curated interaction databases

RPL10 interacts with AMN1 (IntAct) [PMID 16429126]; CBR1 (IntAct/BioGRID) [PMID 16554755]; CCL1 (IntAct) [PMID 16429126]; CCR4 (IntAct) [PMID 16429126]; CCT6 (BioGRID) [PMID 18511909]; CDC25 (IntAct) [PMID 16429126]; CDC37 (IntAct) [PMID 16429126]; DSN1 (BioGRID) [PMID 21107429]; ESF1 (BioGRID) [PMID 15056729]; GPT2 (IntAct) [PMID 16429126]; HMG2 (IntAct) [PMID 16429126]; ICE2 (IntAct) [PMID 16429126]; IST1 (IntAct) [PMID 16429126]; LSG1 (IntAct/BioGRID) [PMID 12374754, 16429126, 17761675, 28179369]; MCM2 (IntAct) [PMID 16429126]; MDN1 (IntAct) [PMID 16429126]; MKS1 (IntAct) [PMID 16429126]; MRT4 (BioGRID) [PMID 19789271]; NAF1 (BioGRID) [PMID 15798213]; NMD3 (BioGRID) [PMID 11313466, 17761675, 22689654]; NOC4 (BioGRID) [PMID 29361028]; NOT3 (IntAct) [PMID 16429126]; ORC1 (BioGRID) [PMID 20595233]; PIM1 (IntAct) [PMID 16429126]; PIN4 (IntAct) [PMID 16429126].
RPL10 interacts with PRO1 (IntAct) [PMID 16429126]; PSD2 (IntAct) [PMID 16429126]; RAI1 (IntAct/BioGRID) [PMID 12612077, 16429126]; RPF2 (IntAct/BioGRID) [PMID 21926967, 23788678]; RPL13A (IntAct) [PMID 16429126]; RPL18A (IntAct/BioGRID) [PMID 16429126]; RPL23A (IntAct) [PMID 16429126]; RPL27A (IntAct) [PMID 16429126]; RPL28 (IntAct) [PMID 16429126]; RPL3 (IntAct) [PMID 16429126]; RPL30 (IntAct) [PMID 16429126]; RPL35A (BioGRID) [PMID 24100011]; RPL36A (IntAct) [PMID 16429126]; RPL37A (IntAct) [PMID 16554755]; RPL38 (IntAct) [PMID 16429126]; RPL7A (IntAct) [PMID 16429126]; RPN1 (BioGRID) [PMID 18757749]; RPS13 (IntAct) [PMID 16429126]; RPS17B (IntAct) [PMID 16429126]; RPS20 (IntAct) [PMID 16429126]; RPS3 (IntAct) [PMID 16429126]; RPS5 (IntAct) [PMID 16429126]; SEC13 (IntAct) [PMID 16429126]; SSA1 (IntAct/BioGRID) [PMID 23217712, 26217697]; TAF6 (IntAct) [PMID 16429126].
RPL10 interacts with TIF1 (IntAct) [PMID 16429126]; TOM1 (BioGRID) [PMID 27552055]; TPS2 (IntAct) [PMID 16429126]; URB1 (BioGRID) [PMID 15226434]; USO1 (IntAct) [PMID 16429126]; UTP6 (IntAct) [PMID 12150911].
RPL10 is in a complex with RPL23A (IntAct) [PMID 14681455]; RPL28 (IntAct) [PMID 14681455]; RPL29 (IntAct) [PMID 14681455]; RPL3 (IntAct) [PMID 14681455]; RPL30 (IntAct) [PMID 14681455]; RPL32 (IntAct) [PMID 14681455]; RPL38 (IntAct) [PMID 14681455]; RPL39 (IntAct) [PMID 14681455]; RPL5 (IntAct) [PMID 14681455].